GO term: negative regulation of nitric oxide biosynthetic process
Species: Sus scrofa
Database: Gene Ontology annotations
Description: Any process that stops, prevents, or reduces the frequency, rate or extent of the chemical reactions and pathways resulting in the formation of nitric oxide.
Identifier: GO:0045019
Synonyms: down regulation of nitric oxide biosynthetic process; down-regulation of nitric oxide biosynthetic process; downregulation of nitric oxide biosynthetic process; negative regulation of nitric oxide anabolism; negative regulation of nitric oxide biosynthesis; negative regulation of nitric oxide formation
Parent terms: is a negative regulation of biosynthetic process; is a regulation of nitric oxide biosynthetic process
Regulates: negatively regulates nitric oxide biosynthetic process
Aspect: biological process
Evidence codes: IEA electronic annotation; IMP mutant phenotype; ISS sequence or structural similarity

Genes annotated directly (4):
- ATP2B4 (ATPase plasma membrane Ca2+ transporting 4): involved in, IEA
- OPRM1 (opioid receptor mu 1): involved in, ISS
- PRL (prolactin): involved in, IMP (occurs in aortic endothelial cell) PMID:24530842
- PTGIS (prostaglandin I2 synthase): involved in, IEA
